# autosomal recessive intellectual developmental disorder 78

Organism: Homo sapiens
Source: Rat Genome Database disease ontology annotations
Evidence codes: IAGP association of genotype and phenotype

An autosomal recessive intellectual developmental disorder that is characterized by impaired intellectual development that is usually mild, but shows variable severity and that has material basis in homozygous or compound heterozygous mutation in the WDR11 gene on chromosome 10q26.12.

Genes annotated directly (1):
- WDR11 (WD repeat domain 11): IAGP from OMIM; IAGP from ClinVar PMID:25741868; IAGP from ClinVar PMID:34413497

Identifier: DOID:0061353
Synonyms: MRT78
Parent terms: is a autosomal recessive intellectual developmental disorder
